# ZNF804B (zinc finger protein 804B)

Organism: Homo sapiens
Source: ChEA3 tissue library, cervix
Content: genes co-expressed with the factor in samples of this tissue

Co-expressed genes (300):
GPR88, TAFA4, RP11-116B13.1, RP11-561C5.7, PF4V1, ABCA8, CLEC2L, HMGB3P11, IGFBP4, HGF, UBE2D3P3, GSTA10P, RSPO3, IGHV1OR15-6, PGM5P4, TRPC3, NDNF, RP11-548B3.3, EPYC, C11orf87, LGI2, SLC40A1, PENK, HTRA3, CAPN6,
IL1R1, PRL, DIRAS3, MASP1, SMPDL3A, MAP3K5, PDGFRA, CLDN23, RP5-933K21.2, SOBP, FSTL1, ST6GALNAC5, TRPC4, LTBP1, MED15P3, MTND3P4, OR5AK4P, TMEM196, RP11-109G23.1, DEPP1, TWIST1, RP11-322A17.1, TRBVA, MTCO2P33, GALNT15,
RFX8, LAMA4, CA12, COL3A1, EBF3, CXCL12, FAM20A, CCDC71L, GAS1, PTPRN, POMC, AADACL4, PCDHB4, RAMP1, DUSP26, CLMP, ZSWIM2, PTGFR, OLFML2B, TMEM100, SST, PCDHA7, ANTXR1, HAO1, GPC6,
PAM, CCDC184, COLEC12, ANKRD26P3, PCDHA3, C8orf48, CYBRD1, RP11-455B2.9, ANPEP, NKAIN2, SALL1, DPPA3P2, MLC1, C1R, PWWP3B, ENPP2, ARMCX3, EDNRB, S1PR1, RASSF8, ZNF454, LRP1B, RP11-974F13.1, PRRX1, CNTN4,
DCBLD1, RP11-798K23.5, SOX4, MAP6, TFAP2D, RP11-255H23.5, RP11-312P21.2, AXIN2, SERPINF1, SERINC1, SERPINE2, SYNDIG1, SARAF, HAPLN1, DBX2, SLC2A10, WNT16, S1PR3, RBM22P3, EMILIN2, LHFPL1, WIPI1, ITM2B, CNTNAP3P1, ANGPTL2,
CTD-2033D24.2, CACNA2D1, FBLN1, HMGN1P13, SERPINA7, MAN1A1, TBC1D3E, PCDHB3, DLK1, XPNPEP2, MAP1A, SCPEP1, FAM162B, PTGDR, WT1, HOXD12, LCE2A, CBX3P7, CEMIP, C1S, PLPP4, IRS1, RP11-1180F24.1, BCL2L10, RBMXP4,
ZEB1, RP11-468H14.1, RARRES1, ADAMTS5, TACR3, CPZ, WNT2, ADD3, CCNG2, MXRA8, RAB23, FGF7, HFM1, LXN, HOXD13, MRC2, CPXM1, FRMPD4, TMEM132E, PDGFRL, SNX9, TMOD1, NFATC4, ZNF840P, MDFIC,
LL0XNC01-116E7.1, GSC, RTL3, COL24A1, COL1A2, WWTR1, RP11-440D17.5, METTL24, FBXO32, SERP2, GNG8, RP11-578F21.10, DCN, LOC100421166, PRKAR2B, OR11K1P, ABCA6, NANOGNBP2, NKAIN3, TGFB2, RNF144A, CST11, NIPAL2, SPATA22, CD248,
PCDHB5, CRHR1, PURG, SPHKAP, MAGEH1, PWWP2AP1, TM6SF2, ADAM33, AC026369.1, VAT1L, RP11-517P14.7, FMOD, PROS1, RBM24, RP11-934B9.3, CNRIP1, AKR1C1, CNTN6, FBN1, FAM131B, LRRC66, RP11-703I16.3, PRSS59P, CLIC4, TPST1,
CTSO, GTF2IP4, DCAF12L2, RP5-862K6.4, RPL31P40, DIRC1, EVA1B, PLAAT5, ZMAT4, SMARCA1, KLHDC8B, COPZ2, CALD1, OR7E154P, MMP2, PCDHGB4, ID4, LL0XNC01-240C2.1, GTF2A1L, MAPK10, RASL12, PLPP1, HEPH, TRBV5-4, NPTX2,
GPR161, WNT5B, ARMCX2, RET, RP11-49C9.2, OR4Q1P, RP11-440D17.6, MAGED4, KCND2, RASSF3, WBP1L, STON1, AFP, NDN, GSTA4, RND3, SELENOP, PBXIP1, ZDHHC14, HTRA1, BACE1, GNG11, SSC5D, RP11-310E22.6, EMILIN1,
SGCB, H2BW2, AGTR1, KANK2, APBB1, PCDHB7, PRKAR1A, ZCCHC24, TIMP2, ELOBP2, AASS, SNAP91, ATP5PBP5, B3GALNT2P1, PLSCR4, CDH11, PCDHGA4, EIF3KP1, PCDHGB7, ACOX2, PCDHGA2, MICU3, ZNF214, BEND6, DPYSL3
